# MAK

Organism: Homo sapiens
Source: Harmonizome dataset Pathway Commons Protein-Protein Interactions
Set type: interacting protein
Association: protein-protein associations from low-throughput or high-throughput protein-protein interaction data
Measurement: association by data aggregation

male germ cell-associated kinase. The product of this gene is a serine/threonine protein kinase related to kinases involved in cell cycle regulation. It is expressed almost exclusively in the testis, primarily in germ cells. Studies of the mouse and rat homologs have localized the kinase to the chromosomes during meiosis in spermatogenesis, specifically to the synaptonemal complex that exists while homologous chromosomes are paired. There is, however, a study of the mouse homolog that has identified high levels of expression in developing sensory epithelia so its function may be more generalized. Three transcript variants encoding different isoforms have been found for this gene. [provided by RefSeq, Jul 2011] (NCBI Entrez Gene Database, 4117)

Genes (12):
ANAPC11, APP, AR, CDC37, CDK20, FZR1, NCOA3, NDUFB7, PPP2CB, SERINC1, SLAMF7, SND1

Link: http://www.ncbi.nlm.nih.gov/gene/4117
